GO term: prostaglandin-E synthase activity
Species: Sus scrofa
Database: Gene Ontology annotations
Description: Catalysis of the reaction: prostaglandin H(2) = prostaglandin E(2).
Identifier: GO:0050220
Parent terms: is a intramolecular oxidoreductase activity
Aspect: molecular function
Evidence codes: IBA biological aspect of ancestor; IEA electronic annotation

Genes annotated directly (3):
- PTGES (prostaglandin E synthase): enables, IEA
- PTGES2 (prostaglandin E synthase 2): enables, IEA; IBA
- PTGES3 (prostaglandin E synthase 3): enables, IEA; IBA
